Organism: Mus musculus
Source: Enrichr library MGI Mammalian Phenotype 2017
Set type: genes associated with a phenotype

Genes (10):
Dock7, Ednrb, Frem2, Kit, Kitl, Mitf, Nsdhl, Pax3, Snai2, Sox10

Set: MP:0002940 variable body spotting
